Organism: Homo sapiens
Source: Harmonizome dataset DisGeNET Gene-Phenotype Associations
Set type: phenotype
Association: gene-phenotype associations curated from genetic association studies
Measurement: genetic association by data aggregation from genome-wide association and other genetic association studies

Genes (11):
ABCA7, CAMTA1, COL18A1, EFNA5, F5, GCFC2, LHFPL6, NEK1, PRUNE2, SLC1A7, VPS13B

Gene list: Hippocampal Atrophy
Atrophy of the hippocampus as a result of some external stress or disease (Experimental Factor Ontology, EFO_0005039)
Link: https://www.disgenet.org/browser/0/1/0/C4315130
